Organism: Mus musculus
Source: miEAA, miRWalk GO mature

microRNAs (8):
- mmu-miR-149-5p
- mmu-miR-181a-5p
- mmu-miR-223-3p
- mmu-miR-301b-3p
- mmu-miR-30e-5p
- mmu-miR-324-3p
- mmu-miR-425-5p
- mmu-miR-7b-5p

microRNA set: GO0031258 lamellipodium membrane
